# cytidine kinase activity

Organism: Gallus gallus
Source: Gene Ontology annotations
Aspect: molecular function
Evidence codes: IEA electronic annotation

Catalysis of the reaction: ATP + cytidine = ADP + CMP.

Genes annotated directly (3):
- UCK2 (uridine-cytidine kinase 2): enables, IEA
- UCK1 (uridine-cytidine kinase 1): enables, IEA
- UCKL1 (uridine-cytidine kinase 1 like 1): enables, IEA

Identifier: GO:0043771
Parent terms: is a nucleoside kinase activity
